# hsa-miR-3127-5p

Organism: Homo sapiens
Source: DIANA-TarBase v9

Targets supported by HITS-CLIP (222):
CUL5, WDR4, TOP2B, MADD, MAPK9, TRPM4, ANKIB1, WASF2, NUP133, MAT2A, PPP2R3A, SETDB1, SBNO1, PARK7, HEATR6, ESRP2, DDX5, PLK2, NUP107, BMPR2, EAPP, UBE4B, ARMC8, RABGEF1, POR,
TUG1, HOMER1, LARP1B, ENSG00000213204, APLP2, TBC1D9B, ANKRD52, DNAJC3, MORF4L2, RHOBTB3, MED13L, RFX3, PPT2, STRN4, VEZF1, RPL36A-HNRNPH2, CKAP5, SPTBN1, ADGRG1, YWHAH, PAGR1, ATP2B4, RUVBL2, ARIH2, VANGL1,
TRAPPC8, ENSG00000280893, LEMD3, XPO7, SRRM1, ENSG00000284946, ENSG00000284461, TMEM63A, IVD, ASXL1, SKIC2, EXOC5, MAPK6, MAGED1, SMG1, ENSG00000124593, DNAJA1, ENSG00000281348, UFD1, SLC25A16, RAVER1, TBL1X, MAN1A2, MT-ATP6, DPP8,
THRAP3, ARHGEF7, ATP5F1B, CCNT2, MTO1, ACAP2, ENSG00000289517, DCPH1, MT-ND1, ENSG00000285779, ENTREP3, TET3, ALG2, RBM15B, E2F7, NOP58, FAM120A, SCD, HSPD1, PLBD2, HNRNPA3, POGLUT2, EDC4, XPOT, GRN,
INTS3, SEMA3C, SPG11, RAB35, MORF4L1, ADIPOR2, CYB561A3, UBA1, NOL4L, TKFC, ABHD18, UBE2Z, TLN1, ITPK1, NFIB, SUPT7L, NPNT, GABPB1, GANAB, ID3, MOV10, HIF1A, MED13, FBXL18, HSP90AB1,
GLI3, SAMD1, WAC, PRRC2B, SLC35B4, ENSG00000272741, CERT1, ENSG00000267303, JTB, RANGAP1, TRPS1, R3HCC1L, PPP1R18, MFSD6, CHD8, LATS1, VEGFA, GABARAP, GCN1, RANBP6, HNRNPH2, ZBTB33, TRIO, PPT2-EGFL8, PLXND1,
PRC1, CHD9, TBL1XR1, KBTBD6, DENND1A, TMOD2, IRS1, GREB1, TMED7, ABHD17B, BLTP2, ANGEL1, TFAP2C, IQGAP1, MYBL2, UBA52, ATP1A1, ZSWIM1, TOM1L2, NIPA2, TBC1D1, SF3B2, SERF2, SKIC8, SUMO1,
CAP1, ENSG00000290318, NET1, MTMR4, DSP, EGR3, RBM25, HSDL1, RAB10, ZMIZ1, XPO5, SUV39H2, FBRSL1, STAT1, CNTROB, RRP15, ZNF462, OPA1, ZDHHC7, SNRNP200, SDC4, TRIM71, ARHGAP32, USP10, ARID1B,
TMED7-TICAM2, NOC3L, TOMM6, YWHAB, FBXO7, TRIM37, ARID4B, S100A16, CLOCK, CNOT6, PPP1R10, RBBP4, WDFY3, RHOA, PIEZO1, PKN2, HBP1, PCYT1A, NINJ1, RPN2, RPS6KB2, PEX1

Targets supported by qCLASH (1):
HSPE1
